GO term: plasma membrane organization
Species: Dictyostelium discoideum
Database: Gene Ontology annotations
Description: A process that is carried out at the cellular level which results in the assembly, arrangement of constituent parts, or disassembly of the plasma membrane.
Identifier: GO:0007009
Synonyms: plasma membrane organisation
Parent terms: is a membrane organization; part of endomembrane system organization
Child terms with annotated genes: plasma membrane repair (27); plasma membrane phospholipid scrambling (5); membrane reorganization involved in phagocytosis, engulfment (1)
Aspect: biological process
Evidence codes: IEA electronic annotation; IMP mutant phenotype

Genes annotated directly (2):
- sec1 (Sec1-like family protein): acts upstream of or within, IMP PMID:20807800
- DDB_G0274805 (SH3 domain-containing protein): involved in, IEA

Further genes annotated to more specific terms (33):
act1, act10, act11, act12, act13, act14, act15, act16, act17, act19, act2, act20, act21, act22, act24, act3, act4, act5, act6, act7, act8, act9, atg9, calA, DDB_G0267752,
DDB_G0289915, DDB_G0290971, DDB_G0293626, fia, nxnA, tsg101, tstD, vmp1
